Organism: Homo sapiens
Source: Probes & Drugs

Targets (12):
- CSF1R (colony stimulating factor 1 receptor): biochemical pActivity 7.55
- MLST8 (MTOR associated protein MLST8): cellular pActivity 7.52
- FLT4 (fms related receptor tyrosine kinase 4): biochemical pActivity 6.19
- KCNH2 (potassium voltage-gated channel subfamily H member 2): biochemical pActivity 4.48
- MTOR (mechanistic target of rapamycin kinase): inhibitor, modulator; biochemical pActivity 7.8; drug target
- PIK3C3 (phosphatidylinositol 3-kinase catalytic subunit type 3): biochemical pActivity 5.6
- RPTOR (regulatory associated protein of MTOR complex 1): cellular pActivity 7.52
- PIK3CB (phosphatidylinositol-4,5-bisphosphate 3-kinase catalytic subunit beta): biochemical pActivity 4.75
- PIK3CA (phosphatidylinositol-4,5-bisphosphate 3-kinase catalytic subunit alpha): biochemical pActivity 5.52
- PIK3CG (phosphatidylinositol-4,5-bisphosphate 3-kinase catalytic subunit gamma): biochemical pActivity 5.15
- PIK3CD (phosphatidylinositol-4,5-bisphosphate 3-kinase catalytic subunit delta): biochemical pActivity 5.21
- PI4KB (phosphatidylinositol 4-kinase beta): biochemical pActivity 7.41

Compound: ONATASERTIB
